Organism: Schizosaccharomyces pombe
Source: Gene Ontology annotations
Aspect: molecular function
Evidence codes: IBA biological aspect of ancestor; IDA direct assay; IEA electronic annotation

Genes annotated directly (1):
- rib5: enables, IDA PMID:14690539; IEA; IBA

GO term: riboflavin synthase activity
Catalysis of the reaction: 2 6,7-dimethyl-8-(1-D-ribityl)lumazine + H+ = 5-amino-6-(D-ribitylamino)uracil + riboflavin.
Identifier: GO:0004746
Synonyms: vitamin B2 synthase activity
Parent terms: is a transferase activity, transferring alkyl or aryl (other than methyl) groups
